# Greenberg dysplasia

Organism: Danio rerio
Source: Alliance of Genome Resources disease annotations
Evidence codes: IEA electronic annotation

An inherited metabolic disorder characterized by a defect in cholesterol biosynthesis resulting in fetal hydrops, severe shortening of all long bones with a moth-eaten radiographic appearance, platyspondyly, disorganization of chondroosseous calcification, and ectopic ossification centers that has material basis in homozygous or compound heterozygous mutation in LBR on chromosome 1q42.12.

Associated genes (1):
- lbr (lamin B receptor): implicated via orthology, IEA based on LBR (Hsa)

Identifier: DOID:0111588
Synonyms: autosomal recessive lethal chondrodystrophy with congenital hydrops; GRBGD; Greenberg Skeletal Dysplasia; HEM Dysplasia; HEM skeletal dysplasia; hydropic chondrodystrophy and prenatally lethal type
Parent terms: is a autosomal recessive disease; is a calcinosis; is a osteochondrodysplasia; is a inherited metabolic disorder; is a Hydrops Fetalis
